Organism: Homo sapiens
Source: Enrichr library Rare Diseases AutoRIF Gene Lists
Set type: genes associated with a disease
Resource: https://amp.pharm.mssm.edu/geneshot/

Genes (33):
ABO, CHUK, EGF, EPHA3, EREG, FOXE1, GRHL3, IKBKB, IKBKG, IRF6, JAG2, KIN, KRT14, KRT83, LTBP4, MATN1, MATN3, MX2, NODAL, OVOL1, PCNA, PWP2, RIPK4, SFN, SMCP,
SPRY2, SPRY4, TFAP2A, TFAP2C, TG, TGFB3, TP63, TPO

Gene set: Popliteal pterygium syndrome
